Choroid cell, Brain
Mus musculus, CellMarker 2.0

Cell Ontology: CL:0000348
Papers: Human iPSC-derived mature microglia retain their identity and functionally integrate in the chimeric mouse brain. Nature communications 2020 (PMID 32221280)
Tissue: Brain
Condition: normal

Marker genes (1):
- Lcn2 (lipocalin 2): experiment (PMID 32221280)
